Organism: Caenorhabditis elegans
Source: WormEnrichr library RNAi Phenotypes WormBase 2018
Set type: genes associated with a phenotype

Genes (16):
- cep-1 (Transcription factor cep-1)
- chk-1 (Serine/threonine-protein kinase chk-1)
- daf-16 (Forkhead box protein O)
- daf-2 (Insulin-like receptor subunit beta;Protein kinase domain-containing protein;receptor protein-tyrosine kinase)
- eel-1 (HECT-type E3 ubiquitin transferase)
- kri-1 (FERM domain-containing protein)
- mpk-1 (Mitogen-activated protein kinase mpk-1)
- rad-54.L (DNA repair and recombination protein RAD54-like)
- rle-1 (Regulation of longevity by E3 ubiquitin-protein ligase)
- sel-8 (Protein lag-3)
- sgk-1 (Serine/threonine-protein kinase sgk-1)
- wwp-1 (E3 ubiquitin-protein ligase wwp-1)
- xpb-1 (General transcription and DNA repair factor IIH helicase/translocase subunit XPB)
- xpc-1 (XPC (Xeroderma Pigmentosum group C) DNA repair gene homolog)
- xpd-1 (General transcription and DNA repair factor IIH helicase subunit XPD)
- Y76B12C.6 (TPR_REGION domain-containing protein)

Gene list: germ cell resistant ionizing radiation WBPhenotype:0000737
